Organism: Homo sapiens
Source: miEAA, miRPathDB GO Cellular component mature

microRNAs (1):
- hsa-miR-1304-5p

microRNA set: kinesin II complex
